DNA 5'-adenosine monophosphate hydrolase activity
Xenopus tropicalis, Gene Ontology annotations

Catalysis of the reactions: a 5'-end adenosine-5'-diphospho-5'-2'-deoxyribonucleoside-DNA + H2O = a 5'-end 5'-phospho-2'-deoxyribonucleoside-DNA + AMP + 2 H+; and: a 5'-end adenosine-5'-diphospho-5'-ribonucleoside-2'-deoxyribonucleotide-DNA + H2O = a 5'-end 5'-phospho-ribonucleoside-2'-deoxyribonucleotide-DNA + AMP + 2 H+. Nucleophilic release of a covalently linked adenylate residue from a DNA strand, leaving a 5' phosphate terminus.

Identifier: GO:0033699
Synonyms: DNA 5'-adenylate hydrolase activity
Parent terms: is a pyrophosphatase activity
Aspect: molecular function
Evidence codes: IBA biological aspect of ancestor; IEA electronic annotation

Genes annotated directly (1):
- aptx (aprataxin): enables, IEA; IBA
